ZNF333 (zinc finger protein 333)
Homo sapiens, ChEA3 tissue library, all tissues

Content: genes co-expressed with the factor in samples of this tissue

Co-expressed genes (300):
SMURF2, RP13-93L13.2, COL8A1, LIPH, KAT7, TTC17, SLC60A2P1, SEZ6, RP11-93O17.2, FGF8, REG1A, ATRX, ZNHIT1, HNRNPA1P40, PCDHB1, SPATA17, ZNF688, PRRG3, FPGT-TNNI3K, EYA1, RP5-994D16.11, AC006509.7, PPM1K, RP11-628J14.1, RP11-24B13.2,
SPINK1, RP11-154D6.2, RP11-484L7.1, MARCKSL1P2, BTBD7P1, GJD2, PLAG1, SPATA4, HNRNPA1P54, DELEC1, BPNT1, SIX3, HMGN1P14, MYO3B, NOG, SRGAP1, MMAB, YIPF4, EEF1A1P31, RP11-179A10.2, RHD, MTHFD2P1, PDZD7, CTD-2521M24.4, CNR2,
DPP6, MIXL1, ZNF26, CTRB1, ZBTB8B, RP11-123C21.2, GPLD1, USP8, PRSS2, PGBD4, LPIN3, SHOX, ARHGEF26, RSKR, RP11-358L22.2, AC000367.1, RP11-617J18.1, RP11-290L7.5, PPARA, PLA2G4C, DMWD, STPG1, CHST12, SLC2A4, ZNF397,
AC017078.1, PLD5, RP11-814E24.1, SCIN, RP11-354K4.1, MIX23, CPEB1, CRB1, SAG, OSBPL6, GPR35, CEP43, CMB9-22P13.1, WDR87, SLITRK4, RNF122, GBP1P1, SCRG1, ZBTB20, RP5-928E24.4, PCNX2, Z97634.3, ZNF66, CA5A, MYO15A,
GSTO2, RP11-28P17.3, TNRC6B, SLC25A45, PGM5P2, RBM22P2, RP11-307A17.2, NAALADL2, CDKL1, NTNG1, HTN1, APOOL, NEK8, RP3-499B10.3, MOGAT3, KLHL30, LYPD4, RP11-113I24.1, ZNF70, AVL9, GNRHR2, ALG14, ZNF557, CHST5, SULT1A1,
NEUROD2, SCLY, WTIP, GANC, RP11-229P13.2, TMEM68, GPALPP1, CCNI2, ARID3A, ASB3, PRRT2, BCL11A, RGS12, CCDC122, PTGR3, TFAP4, KCNJ2, BCORP1, CHST6, NABP1, RAD51D, ZNF99, MARVELD2, ZDHHC15, LGALS2,
CDIN1, MEMO1, TTC39C, MAB21L3, RP11-324H7.1, FAM228B, RNF152, TTC7B, TRIM72, VWA5B1, PATJ, SUZ12P1, CACNA1A, IL1RAPL1, POLR1C, PPIAL4G, SFI1, RP11-38O23.4, ZNG1E, CRPPA, SLC3A1, CATSPERB, RP11-111M22.2, ZBTB8A, PPM1N,
SENP7, PTGIR, ZNG1C, REX1BD, GDPGP1, KLLN, RPS6KA6, DCUN1D3, GPR85, ANKS1B, HTATSF1P1, RDH13, KCNJ3, ZC3H11D, ZNF414, LRRC74B, SENP5, AC073065.3, TRIM73, MAFF, RP11-10O17.1, HELB, TOGARAM2, RP11-503N18.5, C10orf67,
PDE6A, LRRC69, METTL2A, PDGFA, MCF2L2, OLA1P3, RPL32P3, ZNF891, INTU, RPSAP28, HOXA5, HINFP, ATP1A4, C5AR2, PIAS2, RPS6KA5, ZNF527, CFAP69, PPP5D1P, USHBP1, ADAMTSL3, RPS3AP46, NPFFR1, TCF23, ZSCAN5A,
KCNV1, INO80C, RPSAP73, REG3A, HCAR1, BTN3A2, EFR3B, RP11-631M6.2, REXO1L1P, ZNF835, LRTM1, REG3G, BMPR1B, PCDHGA8, CEP41, ASPA, SLITRK5, ACOT11, CNNM2, AL023806.1, RIC3, ZNF568, ESRRB, AP4S1, DNASE1,
OPRD1, KB-1980E6.2, SPATA6L, MYADML, TSPAN31, ZNF713, ZNF285, APOBEC3D, MED19, RAD52, TMEM212, RAD54L2, MLLT3, CFAP92, CCDC30, RP11-43P5.1, SLC25A48, GRAMD4P3, XPNPEP3, COMMD4, FAM124A, KCNMB1, RILPL1, AFMID, RPSAP48,
SLITRK2, RGS16, KIAA1328, FAM184B, FADS3, RP1-34L19.1, NEDD4L, ZNF793, RAB12, RP11-153M7.3, NXNL2, ZNF347, CCDC169, SPP2, CTD-2062F14.2, ZC3H8, RP11-473P24.2, ZBTB25, RHOXF2B, U2AF1L4, ZIM3, MPV17L, FRK, RP11-15G8.1, PLA2G1B
